gdnf
Homo sapiens, Harmonizome dataset GeneRIF Biological Term Annotations

glial cell derived neurotrophic factor. This gene encodes a highly conserved neurotrophic factor. The recombinant form of this protein was shown to promote the survival and differentiation of dopaminergic neurons in culture, and was able to prevent apoptosis of motor neurons induced by axotomy. The encoded protein is processed to a mature secreted form that exists as a homodimer. The mature form of the protein is a ligand for the product of the RET (rearranged during transfection) protooncogene. Multiple transcript variants encoding different isoforms have been found for this gene. Mutations in this gene may be associated with Hirschsprung disease. [provided by RefSeq, Jun 2010] (NCBI Entrez Gene Database, 2668)

Set type: biological term
Association: gene-biological term associations from literature-supported statements describing functions of genes
Measurement: association by literature curation

Genes (43):
- AIFM1 (apoptosis inducing factor mitochondria associated 1)
- APEX1 (apurinic/apyrimidinic endodeoxyribonuclease 1)
- BDNF (brain derived neurotrophic factor)
- CLDN5 (claudin 5)
- DPYSL2 (dihydropyrimidinase like 2)
- EDN3 (endothelin 3)
- FGF2 (fibroblast growth factor 2)
- FGFR1 (fibroblast growth factor receptor 1)
- GAS1 (growth arrest specific 1)
- GDNF (glial cell derived neurotrophic factor)
- GFRA1 (GDNF family receptor alpha 1)
- HMOX1 (heme oxygenase 1)
- HSP90AA1 (heat shock protein 90 alpha family class A member 1)
- INHBA (inhibin subunit beta A)
- LAMTOR3 (late endosomal/lysosomal adaptor, MAPK and MTOR activator 3)
- MAPK1 (mitogen-activated protein kinase 1)
- MAPK14 (mitogen-activated protein kinase 14)
- MAPK3 (mitogen-activated protein kinase 3)
- MAPK8 (mitogen-activated protein kinase 8)
- MMP13 (matrix metallopeptidase 13)
- MMP9 (matrix metallopeptidase 9)
- NCAM1 (neural cell adhesion molecule 1)
- NGF (nerve growth factor)
- NR4A1 (nuclear receptor subfamily 4 group A member 1)
- NRTN (neurturin)
- NTF3 (neurotrophin 3)
- NTF4 (neurotrophin 4)
- PROK1 (prokineticin 1)
- PROKR1 (prokineticin receptor 1)
- PROKR2 (prokineticin receptor 2)
- PSPN (persephin)
- RET (ret proto-oncogene)
- S100B (S100 calcium binding protein B)
- SDC3 (syndecan 3)
- SORL1 (sortilin related receptor 1)
- SPHK1 (sphingosine kinase 1)
- SPRY2 (sprouty RTK signaling antagonist 2)
- TH (tyrosine hydroxylase)
- TRIM28 (tripartite motif containing 28)
- VEGFA (vascular endothelial growth factor A)
- VGF (VGF nerve growth factor inducible)
- ZEB2 (zinc finger E-box binding homeobox 2)
- ZNF256 (zinc finger protein 256)
